Organism: Homo sapiens
Source: Harmonizome
Chemical-gene interactions curated from literature

NPPA ((+)-JQ1 compound)
BCHE (pro-diazepam)
IL13, TNF (3-(2,4-diamino-6-(3-hydroxyphenyl)pteridin-7-yl)phenol)
PTGS2 (Heterocyclic Compounds, 1-Ring)
MYC, NME2, TERT (N'-(10H-indolo(3,2-b)quinolin-11-yl)-N,N-dimethylpropane-1,3-diamine)
FOS, GCK, JUN, NOS3, PTPN2, SLC2A4 (bis(maltolato)oxovanadium(IV))
CYP1A2, GRM5 (3-((2-methyl-1,3-thiazol-4-yl)ethynyl)pyridine)
CHRNA4, CHRNB2 (Bicyclo Compounds, Heterocyclic)
NOS2 (5-aziridinyl-3-hydroxyl-1-methylindole-4,7-dione)
ITGA5, ITGAV, ITGB1, ITGB4, PTK2 (AL-10 compound)
IL12RB1, TNFRSF1B (3,3-dimethylallyl pyrophosphate)
RXRA (2-(2-(4-phenoxy-2-propylphenoxy)ethyl)indole-5-acetic acid)
MMP1, MMP2, MMP3, MMP8 (3-hydroxypicolinic acid; A monohydroxypyridine that is picolinic acid in which the hydrogen at position 3 is replaced by a hydroxy group. It is used as a matrix in matrix-assisted laser desorption/ionization (MALDI) mass spectrometry for the analysis of oligonucleotides. (Chemical Entities of Biological Interest Ontology, CHEBI_64342))
ALB, CFTR (9-anthroic acid; An anthroic acid carrying the carboxy substituent at position 9. (Chemical Entities of Biological Interest Ontology, CHEBI_34507))
MMP2 (mannuronic acid)
UCP2 (lipid mobilizing substance)
MMP2 (rhodotorulic acid; A member of the class of 2,5-diketopiperazines obtained by cyclodimerisation of N(5)-acetyl-N(5)-hydroxy-L-ornithine. (Chemical Entities of Biological Interest Ontology, CHEBI_84731))
ACHE, ADA, BCHE, MPO (indolebutyric acid)
SIRT1 (salvianolic acid)
BAX, BCL2L1 (polysaccharide peptide)
ODC1 (di-tert-butyl peroxide)
ACHE, BCHE, PON1 (ethyl 4-nitrophenyl methylphosphonate)
AHR, NFE2L2 (1,3-dihydro-1-(1-((4-(6-phenyl-1H-imidazo(4,5-g)quinoxalin-7-yl)phenyl)methyl)-4-piperidinyl)-2H-benzimidazol-2-one)
CASR (2-quinoxaline-carboxamide-N-adamantan-1-yl)
ALB, MPO (5,5-dimethyl-1-pyrroline-1-oxide)
PARP1 (Poly Adenosine Diphosphate Ribose; A biomacromolecule that is composed of ADP-D-ribose units linked through glycosidic ribose-ribose 1''->2' bonds. Branching may also occur. (Chemical Entities of Biological Interest Ontology, CHEBI_61151))
GCLC, GCLM, GSR, HMOX1, NFE2L2, NQO1 ((2-cyano-3,12-dioxooleana-1,9-dien-28-oic acid) trifluoroethylamide)
GALK1 (galactose-1-phosphate)
BAX, CASP1, CASP3, CTSB, IL1B (CA 074 methyl ester)
CSF2 (5-oxo-6,8,11,14-eicosatetraenoic acid)

Collection: CTD Gene-Chemical Interactions
